# clathrin-coated vesicle (GO:0030136)

Organism: Caenorhabditis elegans
Source: WormEnrichr library GO Cellular Component 2018
Set type: genes annotated to a Gene Ontology cellular component

Genes (12):
- rab-8 (Ras-related protein Rab-8A)
- sac-2 (Inositol phosphatase domain-containing protein;SAC domain-containing protein)
- fcho-1 (FCH domain only protein 2)
- hipr-1 (Huntington interacting protein related 1)
- tag-138 (ENTH domain-containing protein)
- chc-1 (putative clathrin heavy chain 1)
- rme-6 (Receptor-mediated endocytosis protein 6)
- dab-1 (PID domain-containing protein)
- ida-1 (Receptor-type tyrosine-protein phosphatase-like ida-1)
- Y18D10A.22 (pseudo)
- lin-10 (Protein lin-10)
- apa-2 (AP-2 complex subunit alpha)
